# establishment of vesicle localization

Organism: Gallus gallus
Source: Gene Ontology annotations
Aspect: biological process
Evidence codes: IEA electronic annotation

The directed movement of a vesicle to a specific location.

Genes annotated directly (3):
- RAB11A (RAB11A, member RAS oncogene family): involved in, IEA
- TESK1 (testis associated actin remodelling kinase 1): involved in, IEA
- SYT11 (synaptotagmin 11): involved in, IEA

Further genes annotated to more specific terms (54):
- A0A8V0Y343
- A0A8V0ZNI0
- ACTN4 (actinin, alpha 4)
- AP3B2 (adaptor related protein complex 3 beta 2 subunit)
- AP3D1 (adaptor related protein complex 3 delta 1 subunit)
- AP3M1 (adaptor related protein complex 3 mu 1 subunit)
- AP3M2 (adaptor related protein complex 3 mu 2 subunit)
- AP3S1 (adaptor related protein complex 3 sigma 1 subunit)
- BICDL1 (BICD family like cargo adaptor 1)
- BLOC1S1 (biogenesis of lysosomal organelles complex 1 subunit 1)
- BLOC1S2 (biogenesis of lysosomal organelles complex 1 subunit 2)
- BLOC1S5 (biogenesis of lysosomal organelles complex 1 subunit 5)
- BLOC1S6 (biogenesis of lysosomal organelles complex 1 subunit 6)
- CADPS (calcium dependent secretion activator)
- CADPS2 (calcium dependent secretion activator 2)
- CCDC186 (coiled-coil domain containing 186)
- COPS5 (COP9 signalosome subunit 5)
- DNM1 (dynamin 1)
- DNM3 (dynamin 3)
- DTNBP1 (dystrobrevin binding protein 1)
- DYNC1I1 (dynein cytoplasmic 1 intermediate chain 1)
- F8A3 (coagulation factor VIII-associated 3)
- FNBP1L (formin binding protein 1 like)
- FYCO1 (FYVE and coiled-coil domain autophagy adaptor 1)
- GPR143 (G protein-coupled receptor 143)
- HAP1 (huntingtin associated protein 1)
- HTT (huntingtin)
- KIF16B (kinesin family member 16B)
- KIF1A (kinesin family member 1A)
- KIF1B (kinesin family member 1B)
- KIF28P (kinesin family member 28, pseudogene)
- KIF5B (kinesin family member 5B)
- LIN7C (lin-7 homolog C, crumbs cell polarity complex component)
- LOC107050879 (kinesin heavy chain)
- LOC415414 (unc-13-like)
- MREG (melanoregulin)
- MX1 (MX dynamin like GTPase 1)
- NDE1 (nudE neurodevelopment protein 1)
- NDEL1 (nudE neurodevelopment protein 1 like 1)
- PDZD11 (PDZ domain containing 11)
- PPFIA2 (PTPRF interacting protein alpha 2)
- RAB17 (RAB17, member RAS oncogene family)
- RAB3A (RAB3A, member RAS oncogene family)
- RUFY4 (RUN and FYVE domain containing 4)
- SNAP25 (synaptosome associated protein 25)
- SPG11 (vesicle trafficking associated, spatacsin)
- STXBP1 (syntaxin binding protein 1)
- SYT4 (synaptotagmin 4)
- TMEM230 (transmembrane protein 230)
- TOR1A (torsin family 1 member A)
- TRAK1 (trafficking kinesin protein 1)
- TRAK2 (trafficking kinesin protein 2)
- UNC13A (unc-13 homolog A)
- VAMP7 (vesicle associated membrane protein 7)

Identifier: GO:0051650
Synonyms: establishment of vesicle localisation
Parent terms: is a vesicle localization; is a establishment of localization in cell; is a establishment of organelle localization
Child terms with annotated genes: synaptic vesicle transport (23); establishment of pigment granule localization (6); vesicle cytoskeletal trafficking (32); dense core granule transport (4); exosomal secretion (2); dense core granule exocytosis (7)
